N-terminal EF-hand calcium binding proteins (NECAB)
Homo sapiens, HGNC gene groups

Identifier: HGNC group 663

Members (3):
- NECAB3 (N-terminal EF-hand calcium binding protein 3)
- NECAB1 (N-terminal EF-hand calcium binding protein 1)
- NECAB2 (N-terminal EF-hand calcium binding protein 2)
